# Sox2 (SRY (sex determining region Y)-box 2) (part 1 of 5)

Organism: Mus musculus
Source: TFLink, small- and large-scale evidence

Targets (16868):
1110004F10Rik, 1500011B03Rik, 1600014C23Rik, 1700001J03Rik, 1700001K19Rik, 1700001O22Rik, 1700003F12Rik, 1700010I14Rik, 1700013G24Rik, 1700018B08Rik, 1700019A02Rik, 1700020L13Rik, 1700020N01Rik, 1700025B11Rik, 1700025C18Rik, 1700028J19Rik, 1700028K03Rik, 1700029H14Rik, 1700034E13Rik, 1700056E22Rik, 1700064H15Rik, 1700069L16Rik, 1700102P08Rik, 1700109H08Rik, 1700123K08Rik,
1700128F08Rik, 1810009J06Rik, 1810010H24Rik, 1810024B03Rik, 1810049J17Rik, 1810062G17Rik, 2010109A12Rik, 2010315B03Rik, 2200002D01Rik, 2200002J24Rik, 2210016L21Rik, 2210418O10Rik, 2310003L06Rik, 2310009B15Rik, 2310022A10Rik, 2310033P09Rik, 2310034G01Rik, 2310057M21Rik, 2310061I04Rik, 2410002F23Rik, 2410137M14Rik, 2510039O18Rik, 2610008E11Rik, 2610021A01Rik, 2610028H24Rik,
2610042L04Rik, 2610318N02Rik, 2700049A03Rik, 2810021J22Rik, 2810408A11Rik, 2900026A02Rik, 3110001I22Rik, 3110018I06Rik, 3110070M22Rik, 3110082J24Rik, 3300002I08Rik, 3425401B19Rik, 4833439L19Rik, 4921504E06Rik, 4921508M14Rik, 4921513I03Rik, 4921517D22Rik, 4930404H24Rik, 4930407I10Rik, 4930408O17Rik, 4930432M17Rik, 4930442H23Rik, 4930444P10Rik, 4930447C04Rik, 4930470P17Rik,
4930503B20Rik, 4930503L19Rik, 4930507D05Rik, 4930518I15Rik, 4930519G04Rik, 4930519P11Rik, 4930522L14Rik, 4930523C07Rik, 4930524J08Rik, 4930535I16Rik, 4930544D05Rik, 4930544L04Rik, 4930550C14Rik, 4930553M12Rik, 4930555F03Rik, 4930556J24Rik, 4930558K02Rik, 4930563M21Rik, 4930579F01Rik, 4930583I09Rik, 4930595D18Rik, 4931422A03Rik, 4931429L15Rik, 4933402D24Rik, 4933406P04Rik,
4933407L21Rik, 4933408J17Rik, 4933415A04Rik, 4933421I07Rik, 4933424G06Rik, 4933427D06Rik, 4933427D14Rik, 4933428G20Rik, 4933430I17Rik, 5530401A14Rik, 5730507C01Rik, 5730522E02Rik, 5730596B20Rik, 6330409D20Rik, 6430548M08Rik, 6430550D23Rik, 6820408C15Rik, 7530416G11Rik, 8030423J24Rik, 8030441M13Rik, 8030474K03Rik, 9030612E09Rik, 9030624G23Rik, 9130008F23Rik, 9130213A22Rik,
9130230L23Rik, 9330159F19Rik, 9430015G10Rik, 9430069I07Rik, 9430097D07Rik, 9530068E07Rik, 9630041A04Rik, A030005K14Rik, A130051J06Rik, A130057D12Rik, A230052G05Rik, A230072I06Rik, A2m, A2ml1, A330017A19Rik, A330070K13Rik, A3galt2, A430033K04Rik, A4galt, A4gnt, A530084C06Rik, A630001G21Rik, A630023A22Rik, A630095N17Rik, A730015C16Rik,
A730049H05Rik, A730061H03Rik, A730071L15Rik, A830005F24Rik, A830031A19Rik, A830082N09Rik, A930002H24Rik, A930003A15Rik, A930004D18Rik, A930033H14Rik, AA474408, AA986860, Aaas, Aacs, Aadac, Aadacl2, Aadacl2fm3, Aadacl4, Aadat, Aagab, Aak1, Aamdc, Aamp, Aanat, Aar2,
Aard, Aars1, Aars2, Aarsd1, Aasdh, Aasdhppt, Aass, Aatf, Aatk, AB124611, Abat, Abca1, Abca12, Abca13, Abca14, Abca15, Abca16, Abca17, Abca2, Abca3, Abca4, Abca5, Abca6, Abca7, Abca8a,
Abca8b, Abca9, Abcb10, Abcb1a, Abcb1b, Abcb4, Abcb6, Abcb7, Abcb8, Abcb9, Abcc1, Abcc10, Abcc12, Abcc2, Abcc3, Abcc4, Abcc5, Abcc6, Abcc8, Abcc9, Abcd1, Abcd2, Abcd3, Abcd4, Abce1,
Abcf1, Abcf2, Abcf3, Abcg1, Abcg2, Abcg3, Abcg4, Abcg5, Abcg8, Abhd10, Abhd11, Abhd12, Abhd12b, Abhd13, Abhd14a, Abhd14b, Abhd15, Abhd16a, Abhd16b, Abhd17a, Abhd17b, Abhd17c, Abhd18, Abhd2, Abhd3,
Abhd4, Abhd5, Abhd6, Abhd8, Abi1, Abi2, Abi3, Abi3bp, Abitram, Abl1, Abl2, Ablim1, Ablim2, Ablim3, Abo, Abr, Abracl, Abraxas1, Abraxas2, Abt1, Abtb1, Abtb2, Abtb3, Acaa1a, Acaa1b,
Acaa2, Acaca, Acacb, Acad10, Acad11, Acad12, Acad8, Acad9, Acadl, Acadm, Acads, Acadsb, Acadvl, Acan, Acap1, Acap2, Acap3, Acat1, Acat2, Acat3, Acbd3, Acbd4, Acbd5, Acbd6, Acbd7,
Accs, Accsl, Acd, Ace, Acer1, Acer2, Acer3, Ache, Acin1, Ackr2, Ackr3, Ackr4, Ackr5, Acly, Acmsd, Acnat1, Aco1, Aco2, Acot1, Acot11, Acot12, Acot13, Acot2, Acot4, Acot5,
Acot6, Acot7, Acot8, Acot9, Acox1, Acox2, Acox3, Acoxl, Acp1, Acp2, Acp3, Acp5, Acp6, Acp7, Acrbp, Acsbg1, Acsbg2, Acsbg3, Acsf2, Acsf3, Acsl1, Acsl3, Acsl4, Acsl5, Acsl6,
Acsm1, Acsm3, Acsm4, Acsm5, Acss1, Acss2, Acss3, Acta1, Acta2, Actb, Actbl2, Actc1, Actg1, Actg2, Actl10, Actl11, Actl6a, Actl6b, Actl7a, Actl7b, Actn1, Actn2, Actn3, Actn4, Actr10,
Actr1a, Actr1b, Actr2, Actr3, Actr3b, Actr5, Actr6, Actr8, Actrt3, Acvr1, Acvr1b, Acvr1c, Acvr2a, Acvr2b, Acvrl1, Acy1, Acy3, Acyp1, Acyp2, Ada, Adad1, Adad2, Adam10, Adam11, Adam12,
Adam15, Adam17, Adam19, Adam1b, Adam22, Adam23, Adam28, Adam30, Adam32, Adam33, Adam39, Adam5, Adam8, Adam9, Adamts1, Adamts10, Adamts12, Adamts13, Adamts14, Adamts15, Adamts16, Adamts17, Adamts18, Adamts19, Adamts2,
Adamts20, Adamts3, Adamts4, Adamts5, Adamts6, Adamts7, Adamts8, Adamts9, Adamtsl1, Adamtsl2, Adamtsl3, Adamtsl4, Adamtsl5, Adap1, Adap2, Adar, Adarb1, Adarb2, Adat1, Adat2, Adat3, Adck1, Adck2, Adck5, Adcy1,
Adcy10, Adcy2, Adcy3, Adcy6, Adcy7, Adcy8, Adcy9, Adcyap1r1, Add1, Add2, Add3, Adgb, Adgra1, Adgra2, Adgra3, Adgrb1, Adgrb2, Adgrb3, Adgrd1, Adgre1, Adgre5, Adgrf1, Adgrf2, Adgrf3, Adgrf4,
Adgrg1, Adgrg2, Adgrg3, Adgrg5, Adgrg6, Adgrl1, Adgrl2, Adgrl3, Adgrl4, Adgrv1, Adh1, Adh5, Adh6b, Adh7, Adhfe1, Adi1, Adig, Adipor1, Adipor2, Adk, Adm, Adm2, Adnp, Adnp2, Ado,
Adora1, Adora2a, Adora2b, Adpgk, Adprh, Adprhl1, Adprm, Adprs, Adra1b, Adra1d, Adra2b, Adra2c, Adrb1, Adrb2, Adrb3, Adrm1, Adrm1b, Adsl, Adss1, Adss2, Adtrp, Aebp1, Aebp2, Aen, Afap1,
Afap1l1, Afap1l2, Afdn, Aff1, Aff2, Aff4, Afg1l, Afg2a, Afg3l1, Afg3l2, Afmid, Afp, Aftph, Aga, Agap1, Agap2, Agap3, Agbl2, Agbl3, Agbl4, Agbl5, Agfg1, Agfg2, Aggf1, Agk,
Agl, Agmo, Ago1, Ago2, Ago3, Ago4, Agpat1, Agpat2, Agpat3, Agpat4, Agpat5, Agps, Agr3, Agrn, Agrp, Agt, Agtpbp1, Agtr1a, Agtr1b, Agtrap, Agxt, Ahctf1, Ahcy, Ahcyl1, Ahcyl2,
Ahdc1, Ahi1, Ahnak, Ahnak2, Ahrr, Ahsa1, Ahsa2, Ahsg, AI606181, AI854703, AI987944, Aicda, Aida, Aif1, Aif1l, Aifm1, Aifm2, Aifm3, Aig1, Aim2, Aimp1, Aimp2, Aip, Aipl1, Aire,
Airim, Ajap1, Ajm1, Ajuba, Ak1, Ak2, Ak3, Ak4, Ak5, Ak6, Ak7, Ak8, Ak9, Akain1, Akap1, Akap10, Akap11, Akap12, Akap13, Akap17b, Akap5, Akap6, Akap7, Akap8, Akap8l,
Akap9, Akip1, Akirin1, Akirin2, Akna, Aknad1, Akp3, Akr1a1, Akr1b1, Akr1b10, Akr1b8, Akr1c13, Akr1c14, Akr1c18, Akr1c19, Akr1cl, Akr1e1, Akr7a5, Akt1, Akt1s1, Akt2, Akt3, Aktip, Alad, Alas1,
Alb, Alcam, Aldh16a1, Aldh18a1, Aldh1a1, Aldh1a2, Aldh1a3, Aldh1a7, Aldh1b1, Aldh1l1, Aldh1l2, Aldh2, Aldh3a1, Aldh3a2, Aldh3b1, Aldh3b2, Aldh4a1, Aldh5a1, Aldh6a1, Aldh7a1, Aldh8a1, Aldh9a1, Aldoa, Aldoart2, Aldoc,
Alg1, Alg10, Alg11, Alg12, Alg13, Alg14, Alg2, Alg3, Alg5, Alg6, Alg8, Alg9, Alk, Alkal1, Alkal2, Alkbh1, Alkbh2, Alkbh3, Alkbh4, Alkbh5, Alkbh6, Alkbh7, Alkbh8, Alms1, Alox12,
Alox12b, Alox12e, Alox15, Alox5, Alox5ap, Alox8, Aloxe3, Alpi, Alpk1, Alpk2, Alpk3, Alpl, Alppl2, Als2, Als2cl, Alx1, Alx3, Alx4, Alyref, Alyref2, Amacr, Ambp, Ambra1, Amd1, Amdhd1,
Amdhd2, Amer1, Amer2, Amer3, Amfr, Amh, Amhr2, Amigo1, Amigo2, Amigo3, Ammecr1, Ammecr1l, Amn, Amn1, Amot, Amotl1, Amotl2, Ampd2, Ampd3, Amph, Amt, Amy1, Amz1, Amz2, Anapc1,
Anapc10, Anapc11, Anapc13, Anapc15, Anapc16, Anapc2, Anapc4, Anapc5, Anapc7, Ang, Ang2, Angel1, Angel2, Angpt1, Angpt2, Angpt4, Angptl1, Angptl2, Angptl3, Angptl4, Angptl8, Ank, Ank1, Ank2, Ank3,
Ankar, Ankdd1b, Ankef1, Ankfy1, Ankhd1, Ankib1, Ankk1, Ankle1, Ankle2, Ankmy1, Ankmy2, Ankra2, Ankrd1, Ankrd10, Ankrd11, Ankrd12, Ankrd13a, Ankrd13b, Ankrd13c, Ankrd13d, Ankrd16, Ankrd17, Ankrd2, Ankrd22, Ankrd23,
Ankrd24, Ankrd26, Ankrd27, Ankrd28, Ankrd29, Ankrd33b, Ankrd34a, Ankrd34b, Ankrd34c, Ankrd35, Ankrd37, Ankrd39, Ankrd40, Ankrd42, Ankrd44, Ankrd45, Ankrd46, Ankrd48, Ankrd50, Ankrd52, Ankrd54, Ankrd55, Ankrd6, Ankrd60, Ankrd61,
Ankrd63, Ankrd66, Ankrd68, Ankrd69, Ankrd9, Anks1, Anks1b, Anks3, Anks6, Ankub1, Ankzf1, Anln, Ano1, Ano10, Ano2, Ano3, Ano4, Ano5, Ano6, Ano7, Ano8, Ano9, Anp32a, Anp32b, Anp32e,
Anpep, Antkmt, Antxr1, Antxr2, Anxa1, Anxa11, Anxa2, Anxa3, Anxa4, Anxa5, Anxa6, Anxa7, Anxa8, Anxa9, Aoc1, Aoc1l1, Aoc2, Aoc3, Aopep, Aox1, Aox2, Aox3, Aox4, Ap1ar, Ap1b1,
Ap1g1, Ap1g2, Ap1m1, Ap1m2, Ap1s1, Ap1s2, Ap1s3, Ap2a1, Ap2a2, Ap2b1, Ap2m1, Ap2s1, Ap3b1, Ap3b2, Ap3d1, Ap3m1, Ap3m2, Ap3s1, Ap3s2, Ap4b1, Ap4e1, Ap4m1, Ap4s1, Ap5b1, Ap5m1,
Ap5s1, Ap5z1, Apaf1, Apba1, Apba2, Apba3, Apbb1, Apbb1ip, Apbb2, Apbb3, Apc, Apc2, Apcdd1, Apcs, Apeh, Apela, Apex1, Apex2, Aph1a, Aph1b, Aph1c, Api5, Apip, Aplf, Apln,
Aplnr, Aplp1, Aplp2, Apmap, Apoa5, Apob, Apobec1, Apobec2, Apobec3, Apobr, Apoc2, Apoc3, Apod, Apoe, Apoh, Apol10b, Apol6, Apol7a, Apol8, Apold1, Apom, Apoo, Apool, App, Appbp2,
Appl1, Appl2, Aprt, Aptx, Aqp1, Aqp11, Aqp12, Aqp2, Aqp3, Aqp5, Aqp6, Aqp7, Aqp9, Aqr, Ar, Araf, Arap1, Arap2, Arap3, Arb2a, Arc, Arcn1, Areg, Arel1, Arf1,
Arf2, Arf3, Arf4, Arf5, Arf6, Arfgap1, Arfgap2, Arfgap3, Arfgef1, Arfgef2, Arfgef3, Arfip1, Arfip2, Arfrp1, Arg1, Arg2, Arglu1, Arhgap1, Arhgap10, Arhgap11a, Arhgap12, Arhgap17, Arhgap18, Arhgap19, Arhgap20,
Arhgap21, Arhgap22, Arhgap23, Arhgap24, Arhgap25, Arhgap26, Arhgap27, Arhgap28, Arhgap29, Arhgap30, Arhgap31, Arhgap32, Arhgap33, Arhgap35, Arhgap36, Arhgap39, Arhgap4, Arhgap40, Arhgap42, Arhgap44, Arhgap45, Arhgap6, Arhgap8, Arhgap9, Arhgdia,
Arhgdib, Arhgdig, Arhgef1, Arhgef10, Arhgef10l, Arhgef11, Arhgef12, Arhgef15, Arhgef16, Arhgef17, Arhgef18, Arhgef19, Arhgef2, Arhgef25, Arhgef26, Arhgef28, Arhgef3, Arhgef37, Arhgef38, Arhgef39, Arhgef4, Arhgef40, Arhgef5, Arhgef7, Arhgef9,
Arid1a, Arid1b, Arid2, Arid3a, Arid3b, Arid3c, Arid4a, Arid4b, Arid5a, Arid5b, Arih1, Arih2, Ark2c, Ark2n, Arl1, Arl10, Arl11, Arl13b, Arl14, Arl14ep, Arl14epl, Arl15, Arl16, Arl2, Arl2bp,
Arl3, Arl4a, Arl4c, Arl4d, Arl5a, Arl5b, Arl5c, Arl6, Arl6ip1, Arl6ip4, Arl6ip5, Arl6ip6, Arl8a, Arl8b, Arl9, Armc1, Armc10, Armc12, Armc2, Armc3, Armc5, Armc6, Armc7, Armc8, Armc9,
Armcx1, Armcx2, Armcx3, Armcx4, Armcx5, Armcx6, Armh1, Armh3, Armh4, Arnt, Arnt2, Arpc1a, Arpc1b, Arpc2, Arpc3, Arpc4, Arpc5, Arpc5l, Arpin, Arpp19, Arpp21, Arrb1, Arrb2, Arrdc1, Arrdc2,
Arrdc3, Arrdc4, Arsa, Arsb, Arsg, Arsi, Arsk, Art1, Art3, Art4, Art5, Artn, Arv1, Arvcf, Arx, As3mt, Asah1, Asah2, Asap1, Asap2, Asap3, Asb1, Asb10, Asb13, Asb15,
Asb16, Asb18, Asb2, Asb3, Asb4, Asb6, Asb7, Asb8, Ascc1, Ascc2, Ascc3, Ascl1, Ascl2, Ascl3, Ascl4, Ascl5, Asf1a, Asf1b, Asgr1, Asgr2, Ash1l, Ash2l, Asic1, Asic2, Asic3,
Asic4, Asic5, Asl, Asns, Asnsd1, Aspa, Aspdh, Aspg, Asph, Asphd1, Asphd2, Aspm, Asprv1, Aspscr1, Asrgl1, Ass1, Aste1, Astl, Astn1, Astn2, Asxl1, Asxl2, Asxl3, Atad1, Atad2,
Atad2b, Atad3a, Atad5, Atat1, Atcay, Ate1, Atf1, Atf2, Atf3, Atf4, Atf5, Atf6, Atf6b, Atf7, Atf7ip, Atf7ip2, Atg10, Atg101, Atg12, Atg13, Atg14, Atg16l1, Atg16l2, Atg2a, Atg2b,
Atg3, Atg4a, Atg4b, Atg4c, Atg4d, Atg5, Atg7, Atg9a, Atg9b, Atic, Atl1, Atl2, Atl3, Atm, Atmin, Atn1, Atoh1, Atoh7, Atoh8, Atosa, Atosb, Atox1, Atp10a, Atp10b, Atp10d,
Atp11a, Atp11b, Atp11c, Atp12a, Atp13a1, Atp13a2, Atp13a3, Atp13a4, Atp13a5, Atp1a1, Atp1a2, Atp1a3, Atp1a4, Atp1b1, Atp1b2, Atp1b3, Atp23, Atp2a1, Atp2a2, Atp2a3, Atp2b1, Atp2b2, Atp2b3, Atp2b4, Atp2c1,
Atp2c2, Atp4a, Atp5f1a, Atp5f1b, Atp5f1c, Atp5f1d, Atp5f1e, Atp5if1, Atp5mc1, Atp5mc2, Atp5mc3, Atp5me, Atp5mf, Atp5mg, Atp5mj, Atp5mk, Atp5pb, Atp5pd, Atp5pf, Atp5po, Atp6ap1, Atp6ap2, Atp6v0a1, Atp6v0a2, Atp6v0a4,
Atp6v0b, Atp6v0c, Atp6v0d1, Atp6v0e, Atp6v0e2, Atp6v1a, Atp6v1b2, Atp6v1c1, Atp6v1c2, Atp6v1d, Atp6v1e1, Atp6v1e2, Atp6v1f, Atp6v1g1, Atp6v1g2, Atp6v1g3, Atp6v1h, Atp7a, Atp7b, Atp8a1, Atp8a2, Atp8b1, Atp8b2, Atp8b3, Atp8b4,
Atp8b5, Atp9a, Atp9b, Atpaf1, Atpaf2, Atpsckmt, Atr, Atraid, Atrip, Atrn, Atrnl1, Atrx, Atxn1, Atxn10, Atxn1l, Atxn2, Atxn2l, Atxn3, Atxn7, Atxn7l1, Atxn7l2, Atxn7l3, Atxn7l3b, AU015836, AU018091,
AU040320, AU041133, Auh, Aunip, Aup1, Aurka, Aurkaip1, Aurkb, Auts2, Aven, Avil, Avl9, Avpi1, Avpr1a, Avpr1b, AW146154, AW551984, AW554918, Axdnd1, Axin1, Axin2, Axl, AY074887, AY761185, Aym1,
Azgp1, Azi2, Azin1, Azin2, B020011L13Rik, B230104I21Rik, B230217C12Rik, B230307C23Rik, B2m, B3galnt1, B3galnt2, B3galt1, B3galt2, B3galt4, B3galt5, B3galt6, B3gat1, B3gat3, B3glct, B3gnt2, B3gnt3, B3gnt4, B3gnt5, B3gnt7, B3gnt8,
B3gnt9, B430218F22Rik, B430305J03Rik, B4galnt1, B4galnt2, B4galnt3, B4galnt4, B4galt1, B4galt2, B4galt3, B4galt4, B4galt5, B4galt6, B4galt7, B4gat1, B930094E09Rik, B9d1, B9d2, Baalc, Babam1, Babam2, Bacc1, Bace1, Bace2, Bach1,
Bach2, Bad, Bag1, Bag2, Bag3, Bag4, Bag5, Bag6, Bahcc1, Bahd1, Baiap2, Baiap2l1, Baiap2l2, Baiap3, Bak1, Bambi, Banf1, Bank1, Banp, Bap1, Bard1, Barhl1, Barhl2, Barx1, Barx2,
Basp1, Batf, Batf2, Batf3, Bax, Baz1a, Baz1b, Baz2a, Baz2b, BB014433, Bbc3, Bbip1, Bbof1, Bbox1, Bbs1, Bbs10, Bbs12, Bbs2, Bbs4, Bbs5, Bbs7, Bbs9, Bbx, BC016579, BC024978,
BC025920, BC029722, BC030500, BC034090, BC035947, BC048507, BC048562, BC048679, BC049762, BC051019, BC051142, BC106179, Bcam, Bcan, Bcap29, Bcap31, Bcar1, Bcar3, Bcas1, Bcas2, Bcas3, Bcat1, Bcat2, Bccip, Bcdin3d,
Bche, Bckdha, Bckdhb, Bckdk, Bcl10, Bcl11a, Bcl11b, Bcl2, Bcl2l1, Bcl2l10, Bcl2l11, Bcl2l12, Bcl2l13, Bcl2l14, Bcl2l2, Bcl3, Bcl6, Bcl6b, Bcl7a, Bcl7b, Bcl7c, Bcl9, Bcl9l, Bclaf1, Bclaf3,
Bco1, Bco2, Bcor, Bcorl1, Bcr, Bcs1l, Bdh1, Bdh2, Bdkrb2, Bdnf, Bdp1, Bean1, Becn1, Begain, Bend3, Bend4, Bend5, Bend6, Bend7, Best1, Best2, Bet1, Bet1l, Bex1, Bex2,
Bex6, Bfar, Bfsp1, Bfsp2, Bglap, Bglap3, Bhlha15, Bhlhb9, Bhlhe22, Bhlhe23, Bhlhe40, Bhlhe41, Bhmt, Bhmt2, Bicc1, Bicd1, Bicd2, Bicdl1, Bicdl2, Bicral, Bid, Bik, Bin1, Bin2, Bin3,
Birc2, Birc3, Birc5, Birc6, Birc7, Bivm, Blcap, Blm, Blmh, Blnk, Bloc1s1, Bloc1s2, Bloc1s3, Bloc1s4, Bloc1s5, Bloc1s6, Bltp1, Bltp3a, Bltp3b, Blvra, Blvrb, Blzf1, Bmal1, Bmal2, Bmerb1,
Bmf, Bmi1, Bmp1, Bmp15, Bmp2, Bmp2k, Bmp3, Bmp4, Bmp6, Bmp7, Bmp8a, Bmp8b, Bmper, Bmpr1a, Bmpr1b, Bmpr2, Bms1, Bmx, Bmyc, Bnc1, Bnc2, Bnip1, Bnip2, Bnip3, Bnip3l,
Bnip5, Bnipl, Boc, Bod1, Bod1l, Bok, Bola1, Bola2, Bola3, Boll, Bop1, Bora, Borcs5, Borcs6, Borcs7, Borcs8, Bpgm, Bphl, Bpifa1, Bpifa2, Bpifa5, Bpifb1, Bpifb2, Bpifb4, Bpifb5,
Bpifb6, Bpifc, Bpnt1, Bpnt2, Bptf, Braf, Brap, Brat1, Brca1, Brca2, Brcc3, Brd1, Brd10, Brd2, Brd3, Brd4, Brd7, Brd8, Brd8dc, Brd9, Brdt, Brf1, Brf2, Bri3, Bri3bp,
Bricd5, Brinp1, Brinp2, Brinp3, Brip1, Brix1, Brk1, Brme1, Brms1, Brms1l, Brox, Brpf1, Brpf3, Brsk1, Brsk2, Brwd1, Brwd3, Bscl2, Bsdc1, Bsg, Bsn, Bsnd, Bspry, Bst1, Bst2,
Bsx, Btaf1, Btbd1, Btbd10, Btbd16, Btbd17, Btbd18, Btbd19, Btbd2, Btbd3, Btbd6, Btbd7, Btbd8, Btbd9, Btc, Btd, Btf3, Btf3l4, Btg1, Btg1b, Btg1c, Btg2, Btg3, Btla, Btn1a1,
Btn2a2, Btnl1, Btnl6, Btnl9, Btrc, Bub1, Bub1b, Bub3, Bud13, Bud23, Bud31, Bysl, Bzw1, Bzw2, C030005K15Rik, C130032M10Rik, C130050O18Rik, C130073F10Rik, C1d, C1galt1, C1galt1c1, C1qa, C1qbp, C1qc, C1ql1,
C1ql2, C1ql3, C1ql4, C1qtnf1, C1qtnf12, C1qtnf2, C1qtnf3, C1qtnf4, C1qtnf5, C1qtnf6, C1qtnf7, C1ra, C1rb, C1rl, C1s1, C2, C2cd2, C2cd2l, C2cd3, C2cd4a, C2cd4b, C2cd4c, C2cd4d, C2cd5, C3,
C4b, C5ar1, C6, C730034F03Rik, C87977, C8b, C8g, Ca10, Ca11, Ca12, Ca13, Ca14, Ca2, Ca3, Ca4, Ca5a, Ca5b, Ca6, Ca7, Ca8, Ca9, Caap1, Cab39, Cab39l, Cabcoco1,
Cabin1, Cables1, Cables2, Cabp1, Cabp2, Cabp5, Cabp7, Cabyr, Cacfd1, Cachd1, Cacna1a, Cacna1b, Cacna1c, Cacna1d, Cacna1e, Cacna1f, Cacna1g, Cacna1h, Cacna1i, Cacna1s, Cacna2d1, Cacna2d2, Cacna2d3, Cacna2d4, Cacnb1,
Cacnb2, Cacnb3, Cacnb4, Cacng2, Cacng3, Cacng4, Cacng5, Cacng6, Cacng7, Cacng8, Cactin, Cacul1, Cacybp, Cad, Cadm1, Cadm2, Cadm3, Cadm4, Cadps, Cadps2, Cage1, Calb1, Calb2, Calca, Calcb,
Calcoco1, Calcoco2, Calcr, Calcrl, Cald1, Calhm1, Calhm2, Calhm4, Calhm5, Calhm6, Calm1, Calm2, Calm3, Calml3, Calml4, Caln1, Calr, Calr3, Calr4, Calu, Caly, Camk1, Camk1d, Camk1g, Camk2a,
Camk2b, Camk2d, Camk2g, Camk2n1, Camk2n2, Camk4, Camkk1, Camkk2, Camkmt, Camkv, Caml, Camp, Camsap1, Camsap2, Camsap3, Camta1, Camta2, Cand1, Cand2, Cant1, Canx, Cap1, Cap2, Capn1, Capn10,
Capn12, Capn15, Capn2, Capn3, Capn5, Capn6, Capn7, Capn8, Capn9, Capns1, Capns2, Caprin1, Caprin2, Caps2, Capsl, Capstert, Capza1, Capza2, Capzb, Card10, Card11, Card14, Card19, Card6, Card9,
Carf, Carhsp1, Carinh, Carm1, Carmil1, Carmil2, Carmil3, Carnmt1, Carns1, Cars1, Cars2, Cartpt, Casc3, Casd1, Cask, Caskin1, Caskin2, Casp12, Casp14, Casp2, Casp3, Casp4, Casp6, Casp7, Casp8,
Casp8ap2, Casp9, Casq1, Casq2, Casr, Cass4, Cast, Castor1, Castor2, Casz1, Cat, Catip, Catsper1, Catsper2, Catsper4, Catsperd, Catspere2, Catsperg1, Catsperh, Catsperz, Cav1, Cav2, Cavin1, Cavin2, Cavin3,
Cavin4, Cbarp, Cbfa2t2, Cbfa2t3, Cbfb, Cbl, Cblb, Cblc, Cbll1, Cbln1, Cbln2, Cbln3, Cbln4, Cbr1, Cbr1b, Cbr2, Cbr3, Cbr4, Cbs, Cbx1, Cbx2, Cbx4, Cbx5, Cbx6, Cbx7,
Cbx8, Cby1, Cby3, Cc2d1a, Cc2d1b, Cc2d2a, Ccar1, Ccar2, Ccbe1, Ccdc102a, Ccdc106, Ccdc107, Ccdc110, Ccdc112, Ccdc116, Ccdc117, Ccdc12, Ccdc120, Ccdc121, Ccdc121rt2, Ccdc122, Ccdc124, Ccdc125, Ccdc126, Ccdc127,
Ccdc13, Ccdc134, Ccdc136, Ccdc137, Ccdc138, Ccdc14, Ccdc141, Ccdc146, Ccdc148, Ccdc149, Ccdc15, Ccdc150, Ccdc154, Ccdc157, Ccdc158, Ccdc159, Ccdc160, Ccdc162, Ccdc163, Ccdc166, Ccdc167, Ccdc169, Ccdc17, Ccdc170, Ccdc171,
Ccdc172, Ccdc174, Ccdc177, Ccdc178, Ccdc18, Ccdc180, Ccdc181, Ccdc182, Ccdc183, Ccdc184, Ccdc186, Ccdc187, Ccdc188, Ccdc190, Ccdc191, Ccdc192, Ccdc200, Ccdc24, Ccdc25, Ccdc28a, Ccdc28b, Ccdc3, Ccdc30, Ccdc32, Ccdc33,
Ccdc34, Ccdc38, Ccdc39, Ccdc40, Ccdc42, Ccdc43, Ccdc47, Ccdc50, Ccdc51, Ccdc57, Ccdc59, Ccdc6, Ccdc60, Ccdc61, Ccdc62, Ccdc63, Ccdc66, Ccdc68, Ccdc69, Ccdc70, Ccdc71, Ccdc71l, Ccdc73, Ccdc74a, Ccdc77,
Ccdc78, Ccdc7a, Ccdc8, Ccdc80, Ccdc81, Ccdc82, Ccdc83, Ccdc85a, Ccdc85b, Ccdc85c, Ccdc86, Ccdc87, Ccdc88a, Ccdc88b, Ccdc88c, Ccdc89, Ccdc9, Ccdc90b, Ccdc91, Ccdc92, Ccdc92b, Ccdc93, Ccdc97, Ccdc9b, Ccer2,
Cchcr1, Ccin, Cck, Cckar, Cckbr, Ccl2, Ccl20, Ccl22, Ccl24, Ccl25, Ccl26, Ccl27a, Ccl28, Ccl4, Ccl6, Ccl7, Ccl8, Ccl9, Ccm2, Ccm2l, Ccn1, Ccn2, Ccn3, Ccn4, Ccn5,
Ccn6, Ccna1, Ccna2, Ccnb1, Ccnb1ip1, Ccnb2, Ccnc, Ccnd1, Ccnd2, Ccnd3, Ccndbp1, Ccne1, Ccne2, Ccnf, Ccng1, Ccng2, Ccnh, Ccni, Ccnj, Ccnjl, Ccnk, Ccnl1, Ccnl2, Ccno, Ccnt1,
Ccnt2, Ccny, Ccnyl1, Ccp110, Ccpg1, Ccr10, Ccr1l1, Ccr2, Ccr4, Ccr5, Ccr6, Ccr7, Ccr9, Ccrl2, Ccs, Ccsap, Ccser1, Ccser2, Cct2, Cct3, Cct4, Cct5, Cct6b, Cct7, Cct8,
Cct8l1, Ccz1, Cd109, Cd151, Cd160, Cd163, Cd164, Cd164l2, Cd177, Cd180, Cd1d1, Cd1d2, Cd2, Cd200, Cd200l1, Cd200r1, Cd200r3, Cd209b, Cd22, Cd244a, Cd247, Cd248, Cd24a, Cd27, Cd274,
Cd276, Cd2ap, Cd2bp2, Cd300c, Cd300e, Cd300lb, Cd300lf, Cd300lg, Cd320, Cd33, Cd34, Cd36, Cd37, Cd38, Cd3d, Cd3e, Cd3g, Cd4, Cd40, Cd44, Cd46, Cd47, Cd48, Cd5, Cd55,
Cd55b, Cd59a, Cd59b, Cd5l, Cd6, Cd63, Cd68, Cd7, Cd70, Cd72, Cd74, Cd79a, Cd80, Cd81, Cd82, Cd83, Cd86, Cd8a, Cd8b1, Cd9, Cd96, Cd99l2, Cda, Cdadc1, Cdan1,
Cdc123, Cdc14a, Cdc14b, Cdc16, Cdc20, Cdc20b, Cdc23, Cdc25a, Cdc25b, Cdc25c, Cdc26, Cdc27, Cdc34, Cdc37, Cdc37l1, Cdc40, Cdc42, Cdc42bpa, Cdc42bpb, Cdc42bpg, Cdc42ep1, Cdc42ep2, Cdc42ep3, Cdc42ep4, Cdc42ep5,
Cdc42se1, Cdc42se2, Cdc45, Cdc50a, Cdc50b, Cdc5l, Cdc6, Cdc7, Cdc73, Cdca2, Cdca3, Cdca4, Cdca5, Cdca7, Cdca7l, Cdca8, Cdcp1, Cdcp2, Cdh1, Cdh10, Cdh11, Cdh12, Cdh13, Cdh15, Cdh17,
Cdh18, Cdh19, Cdh2, Cdh20, Cdh22, Cdh23, Cdh24, Cdh26, Cdh3, Cdh4, Cdh5, Cdh6, Cdh7, Cdh8, Cdh9, Cdhr1, Cdhr18, Cdhr4, Cdin1, Cdip1, Cdipt, Cdiptos, Cdk1, Cdk10, Cdk11b,
Cdk12, Cdk13, Cdk14, Cdk15, Cdk16, Cdk17, Cdk18, Cdk19, Cdk2, Cdk20, Cdk2ap1, Cdk2ap2, Cdk4, Cdk5, Cdk5r1, Cdk5r2, Cdk5rap1, Cdk5rap2, Cdk5rap3, Cdk6, Cdk7, Cdk8, Cdk9, Cdkal1, Cdkl1,
Cdkl2, Cdkl3, Cdkl4, Cdkl5, Cdkn1a, Cdkn1b, Cdkn1c, Cdkn2a, Cdkn2aip, Cdkn2b, Cdkn2c, Cdkn2d, Cdkn3, Cdnf, Cdo1, Cdon, Cdpf1, Cdr2, Cdr2l, Cdrt4, Cds1, Cds2, Cdsn, Cdt1, Cdv3,
Cdx1, Cdx2, Cdx4, Cdyl, Cdyl2, Ceacam1, Ceacam10, Ceacam13, Ceacam15, Ceacam16, Ceacam19, Ceacam2, Cebpa, Cebpb, Cebpd, Cebpe, Cebpg, Cebpz, Cebpzos, Cecr2, Cel, Cela1, Cela2a, Cela3b, Celf1,
Celf2, Celf3, Celf4, Celf5, Celf6, Celsr1, Celsr2, Celsr3, Cemip, Cemip2, Cenatac, Cend1, Cenpa, Cenpb, Cenpc1, Cenpe, Cenpf, Cenph, Cenpi, Cenpk, Cenpl, Cenpm, Cenpn, Cenpo, Cenpp,
Cenpq, Cenps, Cenpt, Cenpu, Cenpv, Cenpw, Cenpx, Cep104, Cep112, Cep120, Cep126, Cep128, Cep131, Cep135, Cep152, Cep162, Cep164, Cep170, Cep170b, Cep19, Cep192, Cep20, Cep250, Cep290, Cep295,
Cep295nl, Cep350, Cep41, Cep43, Cep44, Cep55, Cep57, Cep57l1, Cep63, Cep68, Cep70, Cep72, Cep76, Cep78, Cep83, Cep85, Cep85l, Cep89, Cep95, Cep97, Cept1, Cer1, Cercam, Cerk, Cerkl,
Cers1, Cers2, Cers3, Cers4, Cers5, Cers6, Cert1, Ces1d, Ces1e, Ces1f, Ces2a, Ces2c, Ces2f, Ces2g, Ces4a, Ces5a, Cetn1, Cetn2, Cetn3, Cetn4, Cfap100, Cfap119, Cfap126, Cfap144, Cfap157,
Cfap161, Cfap184, Cfap20, Cfap206, Cfap20dc, Cfap210, Cfap221, Cfap251, Cfap263, Cfap298, Cfap299, Cfap300, Cfap36, Cfap410, Cfap44, Cfap45, Cfap46, Cfap52, Cfap53, Cfap54, Cfap57, Cfap58, Cfap61, Cfap65, Cfap69,
Cfap70, Cfap73, Cfap74, Cfap77, Cfap91, Cfap97, Cfap97d1, Cfap97d2, Cfd, Cfdp1, Cfh, Cfhr1, Cfhr4, Cfi, Cfl1, Cfl2, Cflar, Cfp, Cftr, Cgas, Cggbp1, Cgn, Cgnl1, Cgref1, Cgrrf1,
Ch25h, Chac1, Chac2, Chad, Chadl, Chaf1a, Chaf1b, Champ1, Chat, Chchd1, Chchd10, Chchd2, Chchd2l2, Chchd3, Chchd4, Chchd5, Chchd6, Chchd7, Chd1, Chd1l, Chd2, Chd3, Chd4, Chd5, Chd6,
Chd7, Chd8, Chd9, Chdh, Chek1, Chek2, Cherp, Chfr, Chga, Chgb, Chi3l1, Chic1, Chic2, Chid1, Chit1, Chka, Chkb, Chl1, Chm, Chmp1a, Chmp1b2, Chmp2a, Chmp2b, Chmp3, Chmp4b,
Chmp4c, Chmp5, Chmp6, Chmp7, Chn1, Chn2, Chodl, Chordc1, Chp1, Chp2, Chpf, Chpf2, Chpt1, Chrac1, Chrd, Chrdl2, Chrm2, Chrm3, Chrm4, Chrm5, Chrna1, Chrna3, Chrna4, Chrna7, Chrna9,
Chrnb1, Chrnb2, Chrnb3, Chrnb4, Chrnd, Chrne, Chst1, Chst10, Chst11, Chst12, Chst13, Chst14, Chst15, Chst2, Chst3, Chst4, Chst5, Chst7, Chst8, Chst9, Chsy1, Chsy3, Chtf18, Chtf8, Chtop,
Chuk, Churc1, Ciao1, Ciao2a, Ciao2b, Ciao3, Ciapin1, Ciart, Cib1, Cib2, Cib3, Cib4, Cibar1, Cibar2, Cic, Cidea, Cideb, Cidec, Ciita, Cilk1, Cilp, Cilp2, Cimap1b, Cimap1c, Cimap1d,
Cimap2, Cimap3, Cimip2a, Cimip2b, Cimip2c, Cimip3, Cimip5, Cinp, Cip2a, Cipc, Cirbp, Cirsr, Cisd1, Cisd2, Cisd3, Cish, Cit, Cited1, Cited2, Cited4, Ciz1, CK137956, Ckap2, Ckap2l, Ckap4,
Ckap5, Ckb, Cklf, Ckm, Ckmt1, Cks1b, Cks2, Clasp1, Clasp2, Clasrp, Clba1, Clca1, Clca2, Clca3a1, Clca3b, Clca4a, Clca4b, Clcc1, Clcf1, Clcn1, Clcn2, Clcn3, Clcn4, Clcn5, Clcn6,
Clcn7, Clcnka, Cldn1, Cldn10, Cldn11, Cldn12, Cldn14, Cldn15, Cldn16, Cldn18, Cldn19, Cldn2, Cldn20, Cldn22, Cldn23, Cldn24, Cldn3, Cldn34a, Cldn34b4, Cldn34c1, Cldn4, Cldn5, Cldn6, Cldn7, Cldn8,
Cldn9, Cldnd1, Clec10a, Clec12a, Clec12b, Clec14a, Clec16a, Clec18a, Clec1a, Clec1b, Clec2d, Clec2h, Clec2i, Clec2l, Clec3b, Clec4a1, Clec4a2, Clec4a3, Clec4a4, Clec4b1, Clec4d, Clec4f, Clec4g, Clec7a, Clgn,
Clhc1, Clic1, Clic3, Clic4, Clic5, Clic6, Clint1, Clip1, Clip2, Clip3, Clip4, Clk1, Clk2, Clk3, Clk4, Clmn, Clmp, Cln3, Cln5, Cln6, Cln8, Clnk, Clns1a, Clock, Clp1,
Clpb, Clpp, Clps, Clpsl2, Clptm1, Clptm1l, Clpx, Clrn1, Clspn, Clstn1, Clstn2, Clstn3, Clta, Cltb, Cltc, Clu, Cluh, Clvs1, Clvs2, Clxn, Clybl, Cma2, Cmah, Cmas, Cmbl,
Cmc1, Cmc2, Cmc4, Cmip, Cmklr1, Cmklr2, Cmpk1, Cmpk2, Cmss1, Cmtm1, Cmtm2a, Cmtm2b, Cmtm3, Cmtm4, Cmtm5, Cmtm6, Cmtm7, Cmtm8, Cmtr1, Cmtr2, Cmya5, CN725425, Cnbd2, Cnbp, Cndp2,
Cnep1r1, Cnga1, Cnga3, Cnga4, Cngb1, Cnih1, Cnih2, Cnih3, Cnih4, Cnksr1, Cnksr2, Cnksr3, Cnmd, Cnn1, Cnn2, Cnn3, Cnnm1, Cnnm2, Cnnm3, Cnnm4, Cnot1, Cnot10, Cnot11, Cnot12, Cnot2,
Cnot3, Cnot4, Cnot6, Cnot6l, Cnot7, Cnot8, Cnot9, Cnp, Cnppd1, Cnpy1, Cnpy2, Cnpy3, Cnpy4, Cnr1, Cnr2, Cnrip1, Cnst, Cntd1, Cntf, Cntfr, Cntln, Cntn1, Cntn2, Cntn3, Cntn4,
Cntn5, Cntn6, Cntnap1, Cntnap2, Cntnap3, Cntnap4, Cntnap5a, Cntnap5b, Cntnap5c, Cntrl, Cntrob, Coa3, Coa4, Coa5, Coa6, Coa7, Coa8, Coasy, Cobl, Cobll1, Coch, Cog1, Cog2, Cog3, Cog4,
Cog5, Cog6, Cog7, Cog8, Coil, Col10a1, Col11a1, Col11a2, Col12a1, Col13a1, Col14a1, Col15a1, Col16a1, Col17a1, Col18a1, Col19a1, Col1a1, Col1a2, Col20a1, Col22a1, Col23a1, Col24a1, Col25a1, Col26a1, Col27a1,
Col28a1, Col2a1, Col3a1, Col4a1, Col4a2, Col4a3, Col4a4, Col4a5, Col4a6, Col5a1, Col5a2, Col5a3, Col6a1, Col6a2, Col6a3, Col6a4, Col6a5, Col6a6, Col7a1, Col8a1, Col8a2, Col9a1, Col9a2, Col9a3, Colec11,
Colec12, Colgalt1, Colgalt2, Colq, Commd1, Commd10, Commd1b, Commd2, Commd3, Commd4, Commd5, Commd6, Commd7, Commd8, Commd9, Comp, Comt, Comtd1, Cop1, Copa, Copb1, Copb2, Cope, Copg1, Copg2,
Coprs, Cops2, Cops3, Cops4, Cops5, Cops6, Cops7a, Cops7b, Cops8, Cops9, Copz1, Copz2, Coq10a, Coq10b, Coq2, Coq3, Coq4, Coq5, Coq6, Coq7, Coq8a, Coq8b, Coq9, Corin, Coro1a,
Coro1b, Coro1c, Coro2a, Coro2b, Coro6, Coro7, Cort, Cotl1, Cox10, Cox11, Cox14, Cox15, Cox16, Cox17, Cox18, Cox19, Cox20, Cox4i1, Cox4i2, Cox5a, Cox5b, Cox5b-ps, Cox6a1, Cox6b1, Cox6b2,
Cox6c, Cox7a1, Cox7a2, Cox7a2l, Cox7b, Cox7c, Cox8a, Cox8c, Coxfa4, Coxfa4l2, Coxfa4l3, Cp, Cpa1, Cpa2, Cpa4, Cpa5, Cpa6, Cpap, Cpb1, Cpd, Cpe, Cpeb1, Cpeb2, Cpeb3, Cpeb4,
Cped1, Cplane1, Cplane2, Cplx1, Cplx2, Cplx3, Cplx4, Cpm, Cpn1, Cpne1, Cpne2, Cpne3, Cpne4, Cpne5, Cpne6, Cpne7, Cpne8, Cpne9, Cpox, Cpped1, Cpq, Cpsf1, Cpsf2, Cpsf3, Cpsf4,
Cpsf4l, Cpsf6, Cpsf7, Cpt1a, Cpt1b, Cpt1c, Cpt2, Cptp, Cpxm1, Cpxm2, Cpz, Cr1l, Cr2, Crabp1, Crabp2, Cracd, Cracdl, Cracr2a, Cracr2b, Cradd, Cramp1, Crat, Crb1, Crb2, Crb3,
Crbn, Crcp, Crct1, Creb1, Creb3, Creb3l1, Creb3l2, Creb3l4, Creb5, Crebl2, Crebrf, Crebzf, Creg1, Creld1, Creld2, Crem, Crh, Crhbp, Crhr1, Crhr2, Crim1, Crip1, Crip2, Crip3, Cript,
Cripto, Crisp1, Crisp2, Crispld1, Crispld2, Crk, Crkl, Crlf1, Crlf2, Crlf3, Crls1, Crmp1, Crnkl1, Crnn, Crocc, Crot, Crp, Crppa, Crtac1, Crtam, Crtap, Crtc1, Crtc2, Crtc3, Crxos,
Cry1, Cry2, Cryaa, Cryab, Cryba1, Cryba2, Cryba4, Crybb1, Crybb2, Crybb3, Crybg1, Crybg2, Crybg3, Cryga, Crygb, Crygc, Crygd, Cryge, Crygf, Crygn, Crygs, Cryl1, Crym, Cryz, Cryzl1,
Cryzl2, Cs, Csad, Csdc2, Csde1, Cse1l, Csf1, Csf2, Csf3, Csf3r, Csgalnact1, Csgalnact2, Csk, Csmd1, Csmd2, Csmd3, Csn1s2a, Csn3, Csnk1a1, Csnk1d, Csnk1e, Csnk1g1, Csnk1g2, Csnk1g3, Csnk2a1
